Transcription factor: HIVEP3 (HIVEP zinc finger 3)
Species: Homo sapiens
Database: ChEA3, GTEx co-expression library
Content: the 300 genes whose expression follows the factor's most closely across GTEx samples

Co-expressed genes (300):
PLCH2 TET3 EXPH5 RALGDS JMJD7 TLCD3A DLK2 FBXO27 CDC42BPG TFAP2A B3GNT4 PLEKHG5 NXPH4 TP73 VANGL2 HR TFAP2C POU2F3 RIN1 KDM2B ZNF273 ZNF385A TOP6BL WNT7B IL36R
ZBTB33 PPFIA3 ELOVL4 RTL10 KLC3 FBXW7 EDDM13 RCC2 COL17A1 EFNA3 ETV3 TINCR DSC3 PLA2G4B KCNK7 NIPAL4 CENPP CD207 CTNNBIP1 PKP1 GATA3 LINC00640 TP63 WNT3 IL20RB
IRF6 LTB4R2 KREMEN2 PLA2G4E MINK1 IPPK RASGRP1 SELENOI GJB3 CARD14 PLA2G4F IFFO2 RAPGEFL1 FOXN1 KRT80 NKPD1 PYDC1 SGPP2 TRIM29 DEGS1 LYPD5 CD1A CASP14 RNF227 TRIM62
DMKN BNIPL SLC39A2 CAPNS2 KRT14 TUFT1 LGALS7 SACK1C CCL27 DEGS2 NECTIN4 ZNF750 C2CD4D SACK1B KRT1 BICD2 NECTIN1 SPTSSB THEM5 TGM5 PERP BPIFC HLA-DQB2 ABCA12 KRT10
MREG PARD6G WFDC5 SBSN DIP2B GPRIN2 TMPRSS13 HS3ST6 SERPINB5 STX6 PAK6 BAIAP2 ADGRF4 GAN ANKRD35 TMEM45A JUP SDR42E1 KLK7 CNOT2 LY6G6C TNFRSF18 RTN4RL1 CAMSAP3 DSG1
CHD8 ALDH3B2 EPHX3 AADACL2 TNS4 PITPNA DSP CCDC120 FAM110A LAMB4 HOPX GRHL2 RDH12 ACVR1B COL7A1 TOR1AIP1 GJB4 PRPF19 GJB5 GSDMC HNRNPA1P33 ATP6V1C2 KRT77 ALOXE3 PLA2G4E-AS1
KRTDAP SDR9C7 ACER1 ALOX12B IRX2 CARMIL3 PGLYRP4 DSC1 CERS3 PPP1R13L LINC02247 ADGRF2P TNFRSF19 LTB4R POF1B RHOV CLEC2A AACS CDHR1 LGALSL SERPINB7 CELSR2 ESYT3 ARHGEF5 VAV3
CZIB MTMR1 RAB38 LIPK OVCH2 BCL11A LRP4-AS1 SERPINA12 SACK1G PSMG3 PLEKHN1 WNT16 RNF39 SDR16C5 VPS33B CELSR1 RAB40C LDLRAD3 LINC01550 LINC01805 LINC01254 LIPM PGLYRP3 ACBD3-AS1 SLC10A6
BICDL1 HOXC13-AS IL20RA BCL11B PKP3 ACP7 ULK3 FAM234B KIFC2 CDCA4 SRGAP2B SERPINB6 CXADR ACAD9 MLANA SCMH1 CCDC137 STARD5 TM9SF4 MYCBP2 DLX5 CD44 KLK5 OR5P2 MIR205HG
NVL GPR87 PMS2 GM2A EPHB3 MLIP-IT1 SLC35F2 KLHL18 SPTBN2 CLDN1 DORIP1 ANKK1 TRPM1 TCHP TRIM35 IRX3 CDX4 PLA2G3 CWH43 N4BP3 SPPL3 EPHB6 TNFRSF25 MAF1 ADCK2
ATP13A5 NSG1 GLTP PSAPL1 PGAP2 MPHOSPH6 EPN2-AS1 EVPL SLC12A9-AS1 EML2 ARAP2 SP6 IL36RN RDH13 OR5P3 TMEM254 AMMECR1 ASPHD2 KLRF2 SDC1 UNC93A NDFIP2 EFNA5 C3orf52 TP53AIP1
VPS53 JARID2 C1orf74 GTF3C4 RPS6KA4 DLX3 GOLGA7B TMEM154 PNPLA1 CYP4F22 ARHGEF19 TYR LYPD6B RRP1 HPS4 ZDHHC4 CDSN C10orf95 SAMD10 SIVA1 RCE1 LINC00511 GRHL1 ETV7 MTA2
